Phenotype: axial budding pattern: decreased rate
Species: Saccharomyces cerevisiae S288C
Database: Saccharomyces Genome Database phenotype annotations
Description: Localization of the newly emerging bud near the site of the previous bud.

Genes whose perturbation gives this phenotype (1):
- PAN1 (actin cytoskeleton-regulatory complex protein PAN1): conditional, classical genetics PMID:8756649
